Sulfolobus acidocaldarius DSM 639: curated Gene Ontology annotations
Source: UniProt-GOA
Evidence codes: EXP inferred from experiment; IDA direct assay; IMP mutant phenotype; IPI physical interaction; ISS sequence or structural similarity

ATP synthesis coupled electron transport (biological process, GO:0042773)
- soxB (Quinol oxidase subunit 1): involved in, ISS
- soxA (Quinol oxidase subunit 2): involved in, ISS

DNA repair (biological process, GO:0006281)
- Saci_1500 (ATP-dependent helicase Lhr-Core): involved in, IMP PMID:26148716

DNA topological change (biological process, GO:0006265)
- rgy1 (Reverse gyrase 1): involved in, IDA PMID:6328327; involved in, IDA PMID:14708549; involved in, IDA PMID:3038879

DNA-templated transcription (biological process, GO:0006351)
- rpo13 (DNA-directed RNA polymerase subunit Rpo13): involved in, IDA
- rpo6 (DNA-directed RNA polymerase subunit Rpo6): involved in, IDA
- rpo5 (DNA-directed RNA polymerase subunit Rpo5): involved in, IDA
- rpo12 (DNA-directed RNA polymerase subunit Rpo12): involved in, IDA
- rpo11 (DNA-directed RNA polymerase subunit Rpo11): involved in, IDA
- rpo3 (DNA-directed RNA polymerase subunit Rpo3): involved in, IDA
- rpo7 (DNA-directed RNA polymerase subunit Rpo7): involved in, IDA
- rpo4 (DNA-directed RNA polymerase subunit Rpo4): involved in, IDA
- rpo10 (DNA-directed RNA polymerase subunit Rpo10): involved in, IDA
- rpo2 (DNA-directed RNA polymerase subunit Rpo2): involved in, IDA
- rpo1C (DNA-directed RNA polymerase subunit Rpo1C): involved in, IDA
- rpo1N (DNA-directed RNA polymerase subunit Rpo1N): involved in, IDA
- rpo8 (DNA-directed RNA polymerase subunit Rpo8): involved in, IDA

carbon fixation (biological process, GO:0015977)
- ppcA (Phosphoenolpyruvate carboxylase): involved in, IDA

glycerol metabolic process (biological process, GO:0006071)
- glpK1 (Glycerol kinase 1): involved in, ISS
- glpK2 (Glycerol kinase 2): involved in, ISS

oxaloacetate metabolic process (biological process, GO:0006107)
- ppcA: involved in, IDA

regulation of DNA-templated transcription (biological process, GO:0006355)
- tfs (Transcription factor S): involved in, ISS

tRNA processing (biological process, GO:0008033)
- Saci_1677 (tRNA (adenine(9)-N1)-methyltransferase): involved in, IDA PMID:20525789

(R)-citramalate synthase activity (molecular function, GO:0043714)
- cimA ((R)-citramalate synthase): enables, EXP PMID:31330039

2 iron, 2 sulfur cluster binding (molecular function, GO:0051537)
- cutC (Glyceraldehyde dehydrogenase small chain): enables, IDA PMID:10095793

2-dehydro-3-deoxy-6-phosphogalactonate aldolase activity (molecular function, GO:0008674)
- Saci_0225 (2-dehydro-3-deoxy-phosphogluconate/2-dehydro-3-deoxy-6-phosphogalactonate aldolase): enables, IDA PMID:17176250

2-dehydro-3-deoxy-phosphogluconate aldolase activity (molecular function, GO:0008675)
- Saci_0225: enables, IDA PMID:17176250

2-isopropylmalate synthase activity (molecular function, GO:0003852)
- Saci_0940 (2-isopropylmalate synthase): enables, EXP PMID:31330039

3'-5' DNA helicase activity (molecular function, GO:0043138)
- herA (DNA double-strand break repair helicase HerA): enables, EXP PMID:14990749
- MCM (Minichromosome maintenance protein MCM): enables, ISS
- Saci_1500: enables, IDA PMID:26148716

4 iron, 4 sulfur cluster binding (molecular function, GO:0051539)
- xpd (ATP-dependent DNA helicase XPD): enables, IDA PMID:16973432

5'-3' DNA helicase activity (molecular function, GO:0043139)
- xpd: enables, IDA PMID:16973432; enables, EXP PMID:18510924
- herA: enables, EXP PMID:14990749

ABC-type D-xylose transporter activity (molecular function, GO:0015614)
- xylG (Xylose/arabinose import ATP-binding protein XylG): enables, EXP PMID:29150511

ABC-type L-arabinose transporter activity (molecular function, GO:0015612)
- xylG: enables, EXP PMID:29150511

ATP hydrolysis activity (molecular function, GO:0016887)
- rgy2 (Reverse gyrase 2): enables, ISS
- flaI (Archaeal flagellar ATPase motor FlaI): enables, EXP PMID:21506936; enables, EXP PMID:23416110
- xpd: enables, EXP PMID:16973432; enables, EXP PMID:18510924
- herA: enables, EXP PMID:14990749
- MCM: enables, ISS
- rgy1: enables, EXP PMID:3038879
- pina (Holliday junction branch migration ATPase PINA): enables, ISS

DNA binding (molecular function, GO:0003677)
- Saci_1500: enables, IDA PMID:26148716

DNA-directed RNA polymerase activity (molecular function, GO:0003899)
- rpo13: enables, IDA
- rpo6: enables, IDA
- rpo5: enables, IDA
- rpo12: enables, IDA
- rpo11: enables, IDA
- rpo3: enables, IDA
- rpo7: enables, IDA
- rpo4: enables, IDA
- rpo10: enables, IDA
- rpo2: enables, IDA
- rpo1C: enables, IDA
- rpo1N: enables, IDA
- rpo8: enables, IDA

L-malate dehydrogenase (NAD+) activity (molecular function, GO:0030060)
- mdh (Malate dehydrogenase): enables, ISS

N2-acetyl-L-aminoadipate kinase activity (molecular function, GO:0043744)
- lysZ ([LysW]-aminoadipate/[LysW]-glutamate kinase): enables, EXP PMID:23434852

UDPsulfoquinovose synthase activity (molecular function, GO:0046507)
- agl3 (UDP-sulfoquinovose synthase): enables, EXP PMID:25605538; enables, EXP PMID:22059775

alpha,alpha-trehalase activity (molecular function, GO:0004555)
- treH2 (Trehalase 2): enables, EXP PMID:29574614
- treH1 (Trehalase 1): enables, EXP PMID:29642287; enables, EXP PMID:29574614

alpha-1,4-glucosidase activity (molecular function, GO:0004558)
- malA (Alpha-glucosidase): enables, IDA PMID:23396915

class I DNA-(apurinic or apyrimidinic site) endonuclease activity (molecular function, GO:0140078)
- nth (Endonuclease III): enables, EXP PMID:26148716

crossover junction DNA endonuclease activity (molecular function, GO:0008821)
- hje (Crossover junction endodeoxyribonuclease Hje): enables, ISS

flavin adenine dinucleotide binding (molecular function, GO:0050660)
- cutB (Glyceraldehyde dehydrogenase medium chain): enables, IDA PMID:10095793

glycerol kinase activity (molecular function, GO:0004370)
- glpK1: enables, ISS
- glpK2: enables, ISS

homocitrate synthase activity (molecular function, GO:0004410)
- Saci_1304 (Homocitrate synthase): enables, EXP PMID:31330039

identical protein binding (molecular function, GO:0042802)
- Saci_1175 (Conserved flagellar protein F immunoglobulin-like domain-containing protein): enables, IPI with UniProtKB:Q4J9K8 PMID:25865246

magnesium ion binding (molecular function, GO:0000287)
- ppcA: enables, IDA

metal ion binding (molecular function, GO:0046872)
- xpd: enables, EXP PMID:18510924

molybdopterin cofactor binding (molecular function, GO:0043546)
- cutA (Glyceraldehyde dehydrogenase large chain): enables, IDA PMID:10095793

oxidoreductase activity, acting on diphenols and related substances as donors, oxygen as acceptor (molecular function, GO:0016682)
- soxB: enables, ISS
- soxA: enables, ISS

oxidoreductase activity, acting on the aldehyde or oxo group of donors (molecular function, GO:0016903)
- cutC: enables, IDA PMID:10095793
- cutB: enables, IDA PMID:10095793
- cutA: enables, IDA PMID:10095793

phosphoenolpyruvate carboxylase activity (molecular function, GO:0008964)
- ppcA: enables, IDA

protein N-terminal-serine acetyltransferase activity (molecular function, GO:1990189)
- Saci_0459 (N-alpha-acetyltransferase): enables, ISS

protein binding (molecular function, GO:0005515)
- flaI: enables, IPI with UniProtKB:Q4J9K6 PMID:24103130
- flaX (Archaeal flagellar motor scaffold protein FlaX): enables, IPI with UniProtKB:Q4J9L0 PMID:24103130

protein serine kinase activity (molecular function, GO:0106310)
- arnS (Serine/threonine-protein kinase ArnS): enables, EXP PMID:27731916

protein-N-terminal amino-acid acetyltransferase activity (molecular function, GO:0004596)
- Saci_0459: enables, ISS

protein-N-terminal-alanine acetyltransferase activity (molecular function, GO:0008999)
- Saci_0459: enables, ISS

reverse gyrase activity (molecular function, GO:0160097)
- rgy1: enables, IDA PMID:6328327; enables, IDA PMID:14708549; enables, IDA PMID:3038879

tRNA (adenine(9)-N1)-methyltransferase activity (molecular function, GO:0160106)
- Saci_1677: enables, IDA PMID:20525789

tRNA (cytidine(32)-2'-O-ribose)-methyltransferase activity (molecular function, GO:0106339)
- trmJ (tRNA (cytidine-2'-O-)-methyltransferase TrmJ): enables, EXP PMID:24951554

zinc ion binding (molecular function, GO:0008270)
- tfs: enables, ISS

DNA-directed RNA polymerase complex (cellular component, GO:0000428)
- rpo13: part of, IDA
- rpo6: part of, IDA
- rpo5: part of, IDA
- rpo12: part of, IDA
- rpo11: part of, IDA
- rpo3: part of, IDA
- rpo7: part of, IDA
- rpo4: part of, IDA
- rpo10: part of, IDA
- rpo2: part of, IDA
- rpo1C: part of, IDA
- rpo1N: part of, IDA
- rpo8: part of, IDA

archaeal-type flagellum (cellular component, GO:0097589)
- flaH (Archaeal flagellar ATP-binding protein FlaH): located in, EXP PMID:24103130
- flaI: located in, EXP PMID:24103130; located in, EXP PMID:23129770
- flaX: located in, EXP PMID:24103130; located in, EXP PMID:23129770

cytoplasm (cellular component, GO:0005737)
- cutC: located in, IDA PMID:10095793
- rgy2: located in, ISS
- rpo13: located in, ISS
- cutB: located in, IDA PMID:10095793
- rpo2: located in, ISS
- Saci_0064 (DNA-binding protein 7d): located in, EXP PMID:27853299
- Saci_0362 (DNA-binding protein 7e): located in, EXP PMID:27853299
- Saci_0459: located in, ISS
- cutA: located in, IDA PMID:10095793

plasma membrane (cellular component, GO:0005886)
- cedA2 (DNA import protein CedA2): located in, EXP PMID:26884154
- cedA1 (DNA import protein CedA1): located in, EXP PMID:26884154
- cedB (DNA import protein CedB): located in, EXP PMID:26884154
- arnR (HTH-type transcriptional activator ArnR): located in, EXP PMID:23461567
- flaI: located in, EXP PMID:23416110; located in, EXP PMID:21506936
- cedA (DNA import protein CedA): located in, EXP PMID:26884154
- arnR1 (HTH-type transcriptional activator ArnR1): located in, EXP PMID:23461567

proteasome core complex, alpha-subunit complex (cellular component, GO:0019773)
- psmA (Proteasome subunit alpha): part of, ISS
